phospholipid scramblase activity
Xenopus laevis, Gene Ontology annotations

Catalysis of the movement of phospholipids from one membrane bilayer leaflet to the other, by an ATP-independent mechanism.

Identifier: GO:0017128
Parent terms: is a intramembrane lipid carrier activity
Aspect: molecular function
Evidence codes: IEA electronic annotation; ISS sequence or structural similarity

Genes annotated directly (2):
- tmem41b.L (transmembrane protein 41B L homeolog): enables, ISS (has input 1,2-diacyl-sn-glycero-3-phosphocholine; has input 1,2-diacyl-sn-glycero-3-phosphoethanolamine zwitterion; positively regulates autophagosome assembly; part of phospholipid translocation); ISS (has input 1,2-diacyl-sn-glycero-3-phosphocholine; part of phospholipid translocation; occurs in endoplasmic reticulum membrane; occurs in endomembrane system); ISS (part of phospholipid translocation; has input 1,2-diacyl-sn-glycero-3-phosphocholine; has input 3-sn-phosphatidyl-L-serine(1-); has input 1,2-diacyl-sn-glycero-3-phosphoethanolamine zwitterion; has input cholesterol)
- vmp1.L (vacuole membrane protein 1 L homeolog): enables, ISS (has input 1,2-diacyl-sn-glycero-3-phosphocholine; has input 1,2-diacyl-sn-glycero-3-phosphoethanolamine zwitterion; part of phospholipid translocation; positively regulates autophagosome assembly)

Genes annotated directly: enables, IEA (4):
plscr1.L, plscr2.S, plscr3.L, plscr4.L
